# ADPGK

Organism: Homo sapiens
Source: Harmonizome dataset Pathway Commons Protein-Protein Interactions
Set type: interacting protein
Association: protein-protein associations from low-throughput or high-throughput protein-protein interaction data
Measurement: association by data aggregation

ADP-dependent glucokinase. ADPGK (EC 2.7.1.147) catalyzes the ADP-dependent phosphorylation of glucose to glucose-6-phosphate and may play a role in glycolysis, possibly during ischemic conditions (Ronimus and Morgan, 2004 [PubMed 14975750]).[supplied by OMIM, Mar 2008] (NCBI Entrez Gene Database, 83440)

Genes (8):
- GDF9 (growth differentiation factor 9)
- UBC (ubiquitin C)
- TADA3 (transcriptional adaptor 3)
- TCAP (titin-cap)
- NEDD8 (NEDD8 ubiquitin like modifier)
- UBQLN4 (ubiquilin 4)
- ABCB8 (ATP binding cassette subfamily B member 8)
- SUMO1 (small ubiquitin like modifier 1)

Link: http://www.ncbi.nlm.nih.gov/gene/83440
